Organism: Aspergillus nidulans FGSC A4
Source: Gene Ontology annotations
Aspect: biological process
Evidence codes: IBA biological aspect of ancestor

Genes annotated directly (1):
- ANIA_04101 (arsenic resistance protein): involved in, IBA

GO term: antimonite transmembrane transport
The directed movement of antimonite into, out of or within a cell, or between cells, by means of some agent such as a transporter or pore.
Identifier: GO:0015699
Parent terms: is a inorganic anion transport; is a transmembrane transport
